Organism: Rattus norvegicus
Source: Gene Ontology annotations
Aspect: biological process
Evidence codes: IBA biological aspect of ancestor; IDA direct assay; IEA electronic annotation; IMP mutant phenotype; ISO sequence orthology; ISS sequence or structural similarity; TAS traceable author statement

Genes annotated directly (14):
- Sox9 (SRY-box transcription factor 9): acts upstream of or within, ISO | involved in, ISS
- Snai2 (snail family transcriptional repressor 2): acts upstream of or within, ISO | involved in, ISO
- Bmp2 (bone morphogenetic protein 2): acts upstream of or within, ISO | involved in, ISO
- Notch1 (notch receptor 1): acts upstream of or within, ISO | involved in, IEA; ISO
- Trim28 (tripartite motif-containing 28): involved in, ISS; IEA; ISO
- Tgfb1 (transforming growth factor, beta 1): acts upstream of, ISO | acts upstream of or within, ISO | involved in, IDA PMID:10504497; IEA; ISO
- Hmga2 (high mobility group AT-hook 2): involved in, ISS; IEA; ISO
- Tgfbr3 (transforming growth factor beta receptor 3): involved in, IBA; IEA; ISO
- Fgfr2 (fibroblast growth factor receptor 2): involved in, IDA PMID:7803853
- Slc39a6 (solute carrier family 39 member 6): involved in, ISS; IEA; ISO
- Snai1 (snail family transcriptional repressor 1): involved in, TAS PMID:15155580; IEA; ISO
- Tgfbr3l (transforming growth factor beta receptor 3 like): involved in, IBA
- Akna (AT-hook transcription factor): involved in, IBA; IEA; ISO
- Trip10 (thyroid hormone receptor interactor 10): involved in, IMP PMID:23819628

Genes annotated directly: involved in, ISO (16):
Dlg5, Fgfr1, Hif1a, Hnrnpab, Lef1, Loxl3, Mir326, Msx1, Notch4, Rock1, Rock2, Slc39a10, Tgfbr1, Tgfbr2, Wnt4, Wnt5a

Genes annotated directly: involved in, IEA; ISO (6):
- Sp6 (Sp6 transcription factor)
- Ddx17 (DEAD-box helicase 17)
- Epb41l5 (erythrocyte membrane protein band 4.1 like 5)
- Smad4 (SMAD family member 4)
- Sack1d (scaffolding CK1 anchoring protein D)
- Ddx5 (DEAD-box helicase 5)

Genes annotated directly: involved in, ISS; ISO (6):
Gsk3b, Ncam1, Tgfb2, Nog, Loxl2, Cul7

Genes annotated directly: acts upstream of or within, ISO (5):
Wnt11, Nfatc1, Rflnb, Rbpj, Flna

Further genes annotated to more specific terms (34):
- Adam15 (ADAM metallopeptidase domain 15)
- Asz1 (ankyrin repeat, SAM and basic leucine zipper domain containing 1)
- Chrd (chordin)
- Edn1 (endothelin 1)
- Ednra (endothelin receptor type A)
- Efna1 (ephrin A1)
- Eng (endoglin)
- Eomes (eomesodermin)
- Fgf8 (fibroblast growth factor 8)
- Gsc (goosecoid homeobox)
- Has2 (hyaluronan synthase 2)
- Hey1 (hes-related family bHLH transcription factor with YRPW motif 1)
- Hey2 (hes-related family bHLH transcription factor with YRPW motif 2)
- Heyl (hes-related family bHLH transcription factor with YRPW motif-like)
- Kbtbd8 (kelch repeat and BTB domain containing 8)
- Klhl12 (kelch-like family member 12)
- Lrp6 (LDL receptor related protein 6)
- Mir21 (microRNA 21)
- Msx2 (msh homeobox 2)
- Nolc1 (nucleolar and coiled-body phosphoprotein 1)
- Olfm1 (olfactomedin 1)
- Pdcd4 (programmed cell death 4)
- Pdcd6 (programmed cell death 6)
- Pef1 (penta-EF hand domain containing 1)
- Polr1b (RNA polymerase I subunit B)
- Rtn4 (reticulon 4)
- Sfrp1 (secreted frizzled-related protein 1)
- Spry1 (sprouty RTK signaling antagonist 1)
- Tasor (transcription activation suppressor)
- Tbx3 (T-box transcription factor 3)
- Tcof1 (treacle ribosome biogenesis factor 1)
- Tmem100 (transmembrane protein 100)
- Wnt16 (Wnt family member 16)
- Wnt2 (Wnt family member 2)

GO term: epithelial to mesenchymal transition
A transition where an epithelial cell loses apical/basolateral polarity, severs intercellular adhesive junctions, degrades basement membrane components and becomes a migratory mesenchymal cell.
Identifier: GO:0001837
Synonyms: EMT; epithelial-mesenchymal transition; mesenchymal cell differentiation from epithelial cell
Parent terms: is a mesenchymal cell differentiation
Child terms with annotated genes: neural crest formation (13); cardiac epithelial to mesenchymal transition (29); mesodermal to mesenchymal transition involved in gastrulation (3)
